Organism: Homo sapiens
Source: Harmonizome dataset Achilles Cell Line Gene Essentiality Profiles
Set type: cell line
Association: gene-cell line associations by sensitivity of cell line to gene knockdown
Measurement: relative cell proliferation

Increased fitness (100):
DNAJB4 FRMPD2 HDGFL3 ZNF479 GATAD2A TRNT1 UCHL3 TMED10 RRM2 KAT8 HABP2 MYBL2 CD46 ARF1 SF3B2 PHF6 ZNF200 MAFF ANXA3 OR1S2 RNF213 UBE2L3 COXFA4L2 PCDHB10 LOC100508408
HMGCS2 RAD23A RPS13 H3C4 RFC2 HECTD2 H1-2 UCN NOTCH3 TUBB4A KCNE2 ZNF207 MAPKBP1 PDSS1 XAB2 TPCN2 GOT2 SF3A1 ZNF273 TAS1R1 PCDHGA10 TOPORS CDK11B NMRAL1 RBMS1
DMTF1 NEB ALDH9A1 RPS27A SAG CDKL4 H2AC4 CSGALNACT1 PRDM12 LOC650157 DDR2 LOC93432 ZNF436 SNRPD2 MAST4 UBE2F ALPG ADH1B NXF3 TUBA1A AGA YWHAZ PPT2 CFD BCOR
GLUD1 GNGT2 ATP6V1E2 NAA15 KCNV1 ELF5 CASK CDCA8 CRKL ZNF566 KCTD6 RPS3A PFN1 INPP5A MCM5 POLE2 SLC6A8 PDF CHST14 GUK1 CKAP5 IL7R PBX2 MYL12A MELTF

Decreased fitness (128):
- ARSF (arylsulfatase F)
- GNAT1 (G protein subunit alpha transducin 1)
- TULP4 (TUB like protein 4)
- TNNC2 (troponin C2, fast skeletal type)
- FGG (fibrinogen gamma chain)
- CYP26B1 (cytochrome P450 family 26 subfamily B member 1)
- GUCA1A (guanylate cyclase activator 1A)
- SLC16A12 (solute carrier family 16 member 12)
- RAB6B (RAB6B, member RAS oncogene family)
- SMPD1 (sphingomyelin phosphodiesterase 1)
- ARF5 (ARF GTPase 5)
- ABCD3 (ATP binding cassette subfamily D member 3)
- MTFMT (mitochondrial methionyl-tRNA formyltransferase)
- ZHX2 (zinc fingers and homeoboxes 2)
- DAP (death associated protein)
- CDH7 (cadherin 7)
- SNX2 (sorting nexin 2)
- STRN (striatin)
- WFDC11 (WAP four-disulfide core domain 11)
- SLITRK4 (SLIT and NTRK like family member 4)
- ZP2 (zona pellucida glycoprotein 2)
- S100A7A (S100 calcium binding protein A7A)
- H2BW2 (H2B.W histone 2)
- ANP32B (acidic nuclear phosphoprotein 32 family member B)
- PCDHGA5 (protocadherin gamma subfamily A, 5)
- SLC19A3 (solute carrier family 19 member 3)
- SLC4A7 (solute carrier family 4 member 7)
- S100A13 (S100 calcium binding protein A13)
- ATXN7 (ataxin 7)
- ARSJ (arylsulfatase family member J)
- SPTAN1 (spectrin alpha, non-erythrocytic 1)
- USP54 (ubiquitin specific peptidase 54)
- RNMT (RNA guanine-7 methyltransferase)
- NSD2 (nuclear receptor binding SET domain protein 2)
- SGPP1 (sphingosine-1-phosphate phosphatase 1)
- ZNF439 (zinc finger protein 439)
- ZNF563 (zinc finger protein 563)
- LPAR3 (lysophosphatidic acid receptor 3)
- TSHZ1 (teashirt zinc finger homeobox 1)
- HBG1 (hemoglobin subunit gamma 1)
- ATP6V0E1 (ATPase H+ transporting V0 subunit e1)
- CDK18 (cyclin dependent kinase 18)
- HIPK4 (homeodomain interacting protein kinase 4)
- POLM (DNA polymerase mu)
- MAN1A2 (mannosidase alpha class 1A member 2)
- GZMH (granzyme H)
- CALB1 (calbindin 1)
- UHMK1 (U2AF homology motif kinase 1)
- TRAT1 (T cell receptor associated transmembrane adaptor 1)
- FBXO24 (F-box protein 24)
- APOBEC3F (apolipoprotein B mRNA editing enzyme catalytic subunit 3F)
- MYL4 (myosin light chain 4)
- H4C16 (H4 histone 16)
- PPP2R2D (protein phosphatase 2 regulatory subunit Bdelta)
- PCDH17 (protocadherin 17)
- PCDHGA11 (protocadherin gamma subfamily A, 11)
- CYLD (CYLD lysine 63 deubiquitinase)
- UCP3 (uncoupling protein 3)
- OR12D3 (olfactory receptor family 12 subfamily D member 3)
- RWDD2A (RWD domain containing 2A)
- KRT13 (keratin 13)
- MLEC (malectin)
- CD84 (CD84 molecule)
- TAS2R45 (taste 2 receptor member 45)
- DLX6 (distal-less homeobox 6)
- HAAO (3-hydroxyanthranilate 3,4-dioxygenase)
- SSTR2 (somatostatin receptor 2)
- C11orf24 (chromosome 11 open reading frame 24)
- VPS13D (vacuolar protein sorting 13 homolog D)
- ADAM29 (ADAM metallopeptidase domain 29)
- ARG2 (arginase 2)
- MORC1 (MORC family CW-type zinc finger 1)
- ITGA3 (integrin subunit alpha 3)
- DDX4 (DEAD-box helicase 4)
- LIG3 (DNA ligase 3)
- FOXI1 (forkhead box I1)
- ANXA1 (annexin A1)
- QDPR (quinoid dihydropteridine reductase)
- ZNF222 (zinc finger protein 222)
- CITED2 (Cbp/p300 interacting transactivator with ED-rich tail 2)
- IL16 (interleukin 16)
- AKNA (AT-hook transcription factor)
- KIF16B (kinesin family member 16B)
- HNRNPH3 (heterogeneous nuclear ribonucleoprotein H3)
- PPP1R9A (protein phosphatase 1 regulatory subunit 9A)
- RABIF (RAB interacting factor)
- SLC12A2 (solute carrier family 12 member 2)
- PHOX2A (paired like homeobox 2A)
- PIK3CG (phosphatidylinositol-4,5-bisphosphate 3-kinase catalytic subunit gamma)
- SLC10A1 (solute carrier family 10 member 1)
- UBAP2 (ubiquitin associated protein 2)
- CYP1A2 (cytochrome P450 family 1 subfamily A member 2)
- CBR1 (carbonyl reductase 1)
- SLC17A4 (solute carrier family 17 member 4)
- UGT2B17 (UDP glucuronosyltransferase family 2 member B17)
- POLDIP3 (DNA polymerase delta interacting protein 3)
- PEBP1 (phosphatidylethanolamine binding protein 1)
- CHD2 (chromodomain helicase DNA binding protein 2)
- EED (embryonic ectoderm development)
- GALNT7 (polypeptide N-acetylgalactosaminyltransferase 7)
- LALBA (lactalbumin alpha)
- POLRMT (RNA polymerase mitochondrial)
- SLC25A20 (solute carrier family 25 member 20)
- ALDH1A1 (aldehyde dehydrogenase 1 family member A1)
- LRRFIP2 (LRR binding FLII interacting protein 2)
- MXI1 (MAX interactor 1, dimerization protein)
- DTX3L (deltex E3 ubiquitin ligase 3L)
- PCSK9 (proprotein convertase subtilisin/kexin type 9)
- DRG2 (developmentally regulated GTP binding protein 2)
- PSEN2 (presenilin 2)
- PPP2R3A (protein phosphatase 2 regulatory subunit B''alpha)
- YES1 (YES proto-oncogene 1, Src family tyrosine kinase)
- UBE2J1 (ubiquitin conjugating enzyme E2 J1)
- RAB35 (RAB35, member RAS oncogene family)
- SNTB1 (syntrophin beta 1)
- BHMT2 (betaine--homocysteine S-methyltransferase 2)
- SLC37A1 (solute carrier family 37 member 1)
- OR8A1 (olfactory receptor family 8 subfamily A member 1)
- SPOCK1 (SPARC (osteonectin), cwcv and kazal like domains proteoglycan 1)
- TFB2M (transcription factor B2, mitochondrial)
- PCCA (propionyl-CoA carboxylase subunit alpha)
- OR2T5 (olfactory receptor family 2 subfamily T member 5)
- ANTXR2 (ANTXR cell adhesion molecule 2)
- SSH3 (slingshot protein phosphatase 3)
- ACBD3 (acyl-CoA binding domain containing 3)
- NME1-NME2 (NME1-NME2 readthrough)
- NUCKS1 (nuclear casein kinase and cyclin dependent kinase substrate 1)
- CBS (cystathionine beta-synthase)

Gene set: HLF
hepatic leukemia factor. This gene encodes a member of the proline and acidic-rich (PAR) protein family, a subset of the bZIP transcription factors. The encoded protein forms homodimers or heterodimers with other PAR family members and binds sequence-specific promoter elements to activate transcription. Chromosomal translocations fusing portions of this gene with the E2A gene cause a subset of childhood B-lineage acute lymphoid leukemias. Alternatively spliced transcript variants have been described, but their biological validity has not been determined. [provided by RefSeq, Jul 2008] (NCBI Entrez Gene Database, 3131)
